Organism: Sus scrofa
Source: Gene Ontology annotations
Aspect: molecular function
Evidence codes: IBA biological aspect of ancestor

Genes annotated directly (1):
- NMB: enables, IBA

GO term: neuromedin B receptor binding
Binding to a neuromedin B receptor.
Identifier: GO:0031710
Parent terms: is a bombesin receptor binding
